Gene set: synaptonemal structure (GO:0099086)
Species: Caenorhabditis elegans
Database: WormEnrichr library GO Cellular Component AutoRIF Predicted zscore
Set type: genes predicted for the term from their co-expression with genes already linked to it

Genes (200):
abi-1, air-1, alg-5, ani-2, ari-1.4, asps-1, atx-3, B0261.7, bath-2, bath-30, C04B4.2, C06A5.8, C08F8.3, C13G5.2, C16C8.12, C17G10.1, C27D9.1, C28A5.1, C30G12.6, C50B6.3, C50E3.5, C55B7.11, cas-2, cdc-25.1, cdc-48.1,
cec-10, cep-1, cey-3, chl-1, cpb-3, cpg-4, cyb-2.1, cyb-2.2, D1044.6, deps-1, dgtr-1, dna-2, dsb-2, duo-1, duo-3, dvc-1, egc-2, egg-3, ent-5, eri-1, erl-1, exo-1, F02E8.4, F07H5.10, F26G1.1,
F30F8.1, F33G12.3, F33H2.2, F41G3.6, F46B6.5, F55A11.4, F55A11.7, F56C9.3, F56C9.6, F59A3.12, F59A3.2, fbf-1, fbxa-206, fem-3, fsn-1, gei-14, gla-3, gld-3, gldi-5, glp-1, gon-14, gras-1, gyg-2, H04D03.2, H31G24.3,
har-2, herd-1, heri-1, hil-4, him-3, hop-1, hpo-40, hpr-17, hrpk-2, ima-1, ima-2, ints-2, inx-14, inx-22, K08F4.3, K09E3.7, K11H3.4, K12D12.5, klc-1, klp-19, lotr-1, mans-4, marc-3, mbtr-1, meg-1,
meg-4, memi-1, memi-2, mex-5, mex-6, mina-1, mip-1, mip-2, mre-11, msh-2, msh-6, mut-7, nefr-1, nemp-1, nfx-1, nish-1, nos-1, ntl-2.2, oma-2, oops-1, orc-1, pash-1, pgap-1, pgl-2, pid-5,
plk-1, pold-1, ptr-2, puf-11, puf-5, puf-6, puf-7, puf-8, R04D3.3, R06C7.2, R07B7.2, R119.1, rad-51, rad-54.L, rbg-3, rcor-1, rde-3, rev-3, rga-3, rmh-1, rnp-8, rpap-2, rpn-5, rpt-1, rtel-1,
sep-1, skr-17, slfl-3, smc-5, smc-6, snpc-1.2, spd-2, spn-4, such-1, sun-1, swah-1, syp-4, syp-5, szy-4, T05F1.2, T07C4.3, T12C9.7, T13F2.6, T21B10.4, T22D1.5, T24D1.2, tbp-1, tcab-1, trcs-1, ubxn-6,
ufd-3, usip-1, W03C9.2, W05F2.6, W06B4.1, wago-1, wdr-5.3, wee-1.3, xnd-1, Y110A7A.15, Y18D10A.11, Y24F12A.1, Y43E12A.3, Y47G6A.25, Y66D12A.16, ythc-2, zhp-4, zif-1, zim-3, zipt-7.1, ZK616.5, ZK973.1, ztf-1, zwl-1, zyg-11
